positive regulation of T cell homeostatic proliferation
Mus musculus, Gene Ontology annotations

Any process that activates or increases the rate or extent of resting T cell proliferation.

Identifier: GO:0042103
Synonyms: positive regulation of resting T cell proliferation; positive regulation of T lymphocyte homeostatic proliferation; positive regulation of T-cell homeostatic proliferation; positive regulation of T-lymphocyte homeostatic proliferation; up regulation of T cell homeostatic proliferation; up-regulation of T cell homeostatic proliferation
Parent terms: is a positive regulation of T cell proliferation; is a regulation of T cell homeostatic proliferation
Regulates: positively regulates T cell homeostatic proliferation
Aspect: biological process
Evidence codes: IMP mutant phenotype

Genes annotated directly (1):
- Cd24a (CD24a antigen): acts upstream of or within, IMP (positively regulates T cell homeostatic proliferation) PMID:15477346
